GO term: ketone body catabolic process
Species: Canis lupus familiaris
Database: Gene Ontology annotations
Description: The chemical reactions and pathways resulting in the breakdown of ketone bodies, any one of the three substances: acetoacetate, D-3-hydroxybutyrate (beta-hydroxybutyrate) or acetone. Ketone bodies can be used as an energy source as an alternative to glucose. Utilization of ketone bodies in peripheral tissues involves conversion of acetoacetate to acetoacetyl-CoA, which is then converted to two molecules of acetyl-CoA.
Identifier: GO:0046952
Synonyms: ketolysis; ketone body breakdown; ketone body catabolism; ketone body degradation; utilization of ketone bodies
Parent terms: is a small molecule catabolic process; is a fatty acid derivative catabolic process
Aspect: biological process
Evidence codes: IEA electronic annotation

Genes annotated directly (3):
- ACAT1 (acetyl-CoA acetyltransferase 1): involved in, IEA
- ADHFE1 (alcohol dehydrogenase iron containing 1): involved in, IEA
- OXCT1 (3-oxoacid CoA-transferase 1): involved in, IEA
